Organism: Homo sapiens
Source: Harmonizome dataset GeneRIF Biological Term Annotations
Set type: biological term
Association: gene-biological term associations from literature-supported statements describing functions of genes
Measurement: association by literature curation

Genes (14):
- BIRC5 (baculoviral IAP repeat containing 5)
- CD40 (CD40 molecule)
- EDNRB (endothelin receptor type B)
- FGFR2 (fibroblast growth factor receptor 2)
- IMP3 (IMP U3 small nucleolar ribonucleoprotein 3)
- MAP7 (microtubule associated protein 7)
- MMP9 (matrix metallopeptidase 9)
- MNX1 (motor neuron and pancreas homeobox 1)
- MTOR (mechanistic target of rapamycin kinase)
- MYC (MYC proto-oncogene, bHLH transcription factor)
- NGF (nerve growth factor)
- PTEN (phosphatase and tensin homolog)
- TBXT (T-box transcription factor T)
- VEGFA (vascular endothelial growth factor A)

Set: sacral
